# HIRSCHSPRUNG DISEASE, SUSCEPTIBILITY TO, 1

Organism: Homo sapiens
Source: DisGeNET, curated associations
Class: Finding

Associated genes (6):
- RET (ret proto-oncogene): score 0.60; GENOMICS_ENGLAND, UNIPROT; 16 papers
- ARVCF (ARVCF delta catenin family member): score 0.30; GENOMICS_ENGLAND; 1 papers
- COMT (catechol-O-methyltransferase): score 0.30; GENOMICS_ENGLAND; 1 papers
- MED12 (mediator complex subunit 12): score 0.30; GENOMICS_ENGLAND; 1 papers
- BACE2 (beta-secretase 2): score 0.30; GENOMICS_ENGLAND; 0 papers
- MIR369 (microRNA 369): score 0.30; GENOMICS_ENGLAND; 1 papers

UMLS: C3888239
